# acanthosis nigricans

Organism: Homo sapiens
Source: Harmonizome dataset DISEASES Text-mining Gene-Disease Association Evidence Scores
Set type: disease
Association: gene-disease associations from automated text-mining of biomedical literature
Measurement: association by text-mining

OMIM mapping confirmed by DO. [SN]. (Human Disease Ontology, DOID_3138)

Genes (61):
INSR, INS, FGFR3, AGPAT2, BSCL2, FGFR2, SHBG, LMNA, PDLIM1, IGF1, ALMS1, LEP, CAVIN1, GZMH, ZMPSTE24, SULT2A1, GCG, CDC16, TBC1D4, NOC2L, MC4R, GAD2, ATL2, POMC, IGFBP1,
IGFBP3, HMX2, CYP21A2, IGF1R, RXRA, FGFR1, LMNB2, GNRH1, LAX1, CYP19A1, UST, IGBP1, PREB, CRAT, CFAP74, SLC30A10, CAV1, PRL, BLOC1S6, H2BC26, H2BC18, ETV3, H2BC9, H2BC1, H2BC5,
KLHL27, IRS1, IRS2, H2BC4, H2BC7, STAT1, FGF1, HNF1A, HPS1, PTPRN, COG2
